Set: 20081812-Table3
Species: Homo sapiens
Database: Harmonizome dataset GeneSigDB Published Gene Signatures
Study: PMID:20081812
Link: http://genesigdb.org/genesigdb/signaturedetail.jsp?signatureId=20081812-Table3
Set type: PubMedID
Association: gene-PubMedID associations by PubMedID of publication reporting gene signature
Measurement: association by data aggregation

Genes (99):
ANXA1, ARL11, BAALC, BCL10, BCL2, BTK, CASP8, CCND1, CCND2, CCND3, CCR4, CD27, CD34, CDC25C, CDC37, CDC42, CDKN1A, CSK, CTNNB1, CXCL8, CXCL9, CXCR5, DAXX, DDR1, DEK,
DLEU2, EGR1, EPHB1, ETV6, ETV7, FGF2, FGFR3, FGR, FOS, FOXP1, IL10RA, IL10RB, IL13, IL2, IL21, IL3, IL4, IL5, IL6, ILF3, INSR, IRF4, ITGA9, JUNB, KIT,
KMT2A, KRAS, LCK, LMO1, LPXN, LTA, MALT1, MAPK4, MRTFA, MSH2, MST1R, NFKB1, NFKBIA, NTRK2, NTRK3, NUP98, PBX1, PBX2, PCDH9, PCNA, PDCD6IP, PHF2, PIM1, PML, PPIC,
PRKAR1A, PTPRC, RELA, RGS1, RGS12, RGS13, RGS2, RGS6, RGS9, ROR2, RYK, SP140, SPRY2, SWAP70, SYK, TAL2, TCL1A, TCL1B, TEK, TGFB3, TNK1, TYK2, UBD, ZAP70
